Organism: Homo sapiens
Source: miEAA, GO Annotations indirect mature

microRNAs (123):
hsa-let-7a-5p, hsa-let-7c-3p, hsa-miR-101-3p, hsa-miR-122-3p, hsa-miR-1234-3p, hsa-miR-124-3p, hsa-miR-125b-5p, hsa-miR-1292-3p, hsa-miR-1304-5p, hsa-miR-134-3p, hsa-miR-1827, hsa-miR-186-5p, hsa-miR-1910-3p, hsa-miR-1914-3p, hsa-miR-193b-3p, hsa-miR-203a-5p, hsa-miR-20b-3p, hsa-miR-218-5p, hsa-miR-219a-5p, hsa-miR-224-3p, hsa-miR-2467-3p, hsa-miR-2861, hsa-miR-3136-3p, hsa-miR-3174, hsa-miR-3177-5p,
hsa-miR-3184-5p, hsa-miR-335-3p, hsa-miR-34a-5p, hsa-miR-34b-3p, hsa-miR-34c-5p, hsa-miR-3612, hsa-miR-3613-3p, hsa-miR-3614-5p, hsa-miR-371a-5p, hsa-miR-371b-5p, hsa-miR-372-5p, hsa-miR-373-5p, hsa-miR-3929, hsa-miR-423-3p, hsa-miR-423-5p, hsa-miR-4257, hsa-miR-4265, hsa-miR-4271, hsa-miR-4278, hsa-miR-4282, hsa-miR-4296, hsa-miR-4302, hsa-miR-4322, hsa-miR-4428, hsa-miR-4445-5p,
hsa-miR-4477a, hsa-miR-4478, hsa-miR-449a, hsa-miR-449b-5p, hsa-miR-4533, hsa-miR-4537, hsa-miR-4641, hsa-miR-4649-3p, hsa-miR-4662a-3p, hsa-miR-4695-5p, hsa-miR-4716-3p, hsa-miR-4722-5p, hsa-miR-4725-3p, hsa-miR-4726-3p, hsa-miR-4747-5p, hsa-miR-4763-5p, hsa-miR-4768-3p, hsa-miR-4778-5p, hsa-miR-4782-3p, hsa-miR-485-5p, hsa-miR-486-3p, hsa-miR-508-3p, hsa-miR-5192, hsa-miR-5194, hsa-miR-5196-5p,
hsa-miR-522-3p, hsa-miR-548a-3p, hsa-miR-548ar-3p, hsa-miR-548az-3p, hsa-miR-548c-3p, hsa-miR-548e-3p, hsa-miR-548f-3p, hsa-miR-548g-3p, hsa-miR-550b-3p, hsa-miR-5696, hsa-miR-579-3p, hsa-miR-582-5p, hsa-miR-615-3p, hsa-miR-616-5p, hsa-miR-625-5p, hsa-miR-627-5p, hsa-miR-636, hsa-miR-6499-3p, hsa-miR-650, hsa-miR-6500-3p, hsa-miR-6511a-5p, hsa-miR-655-5p, hsa-miR-664b-3p, hsa-miR-665, hsa-miR-6732-5p,
hsa-miR-6734-5p, hsa-miR-6735-3p, hsa-miR-6738-5p, hsa-miR-6746-5p, hsa-miR-6766-3p, hsa-miR-6771-5p, hsa-miR-6780b-5p, hsa-miR-6794-5p, hsa-miR-6805-5p, hsa-miR-6808-5p, hsa-miR-6840-3p, hsa-miR-6884-5p, hsa-miR-6893-5p, hsa-miR-7107-5p, hsa-miR-7114-5p, hsa-miR-7155-3p, hsa-miR-7160-5p, hsa-miR-8081, hsa-miR-921, hsa-miR-924, hsa-miR-92a-3p, hsa-miR-937-5p, hsa-miR-940

microRNA set: serine binding (GO:0070905)
